Organism: Mus musculus
Source: miEAA, miRWalk Pathways mature

microRNAs (40):
mmu-miR-26a-5p, mmu-miR-297a-5p, mmu-miR-17-5p, mmu-miR-696, mmu-miR-9-5p, mmu-miR-486a-5p, mmu-miR-181a-5p, mmu-miR-425-5p, mmu-miR-155-5p, mmu-miR-1a-3p, mmu-miR-709, mmu-mir-100, mmu-miR-7b-5p, mmu-miR-324-3p, mmu-mir-29a, mmu-miR-139-5p, mmu-miR-340-5p, mmu-miR-136-5p, mmu-miR-34b-5p, mmu-miR-101a-3p, mmu-miR-126a-3p, mmu-miR-451a, mmu-mir-137, mmu-miR-181b-5p, mmu-miR-122-5p,
mmu-miR-24-3p, mmu-miR-15a-5p, mmu-miR-145a-5p, mmu-miR-362-5p, mmu-miR-19b-3p, mmu-miR-124-3p, mmu-miR-301b-3p, mmu-mir-483, mmu-miR-143-3p, mmu-miR-758-3p, mmu-let-7b-5p, mmu-miR-223-3p, mmu-miR-149-5p, mmu-miR-483-5p, mmu-miR-30e-5p

microRNA set: mmu04910 Insulin signaling pathway
